beta-galactoside alpha-2,6-sialyltransferase activity
Mus musculus, Gene Ontology annotations

Catalysis of the reaction: CMP-N-acetylneuraminate + beta-D-galactoside = N-acetyl-alpha-neuraminyl-(2->6)-beta-D-galactosyl derivative + CMP + H+.

Identifier: GO:0003835
Synonyms: beta-galactosamide alpha-2,6-sialyltransferase activity; beta-galactoside alpha-(2,6)-sialyltransferase
Parent terms: is a sialyltransferase activity
Aspect: molecular function
Evidence codes: IBA biological aspect of ancestor; IDA direct assay; IEA electronic annotation; IMP mutant phenotype; ISO sequence orthology; ISS sequence or structural similarity

Genes annotated directly (2):
- St6gal1 (beta galactoside alpha 2,6 sialyltransferase 1): enables, IMP PMID:12068010; IDA PMID:22039275; IEA; ISS; 2 more
- St6gal2 (beta galactoside alpha 2,6 sialyltransferase 2): enables, IEA; ISS; IBA; ISO; 1 more
